# Golgi to vacuole transport

Organism: Drosophila melanogaster
Source: Gene Ontology annotations
Aspect: biological process
Evidence codes: IBA biological aspect of ancestor; IEA electronic annotation; ISS sequence or structural similarity

The directed movement of substances from the Golgi to the vacuole.

Genes annotated directly (3):
- or (orange): involved in, IEA
- scat (scattered): involved in, ISS
- Syx16 (Syntaxin 16): involved in, IEA

Genes annotated directly: involved in, IBA (5):
- AP-1mu (Adaptor Protein complex 1, mu subunit)
- AP-2mu (Adaptor Protein complex 2, mu subunit)
- cm (carmine)
- g (garnet)
- Vti1a (Vesicle transport through interaction with t-SNAREs 1a)

Further genes annotated to more specific terms (3):
- comm (commissureless)
- comt (comatose)
- Cln3 (Cln3)

Identifier: GO:0006896
Synonyms: Golgi to vacuole vesicle-mediated transport
Parent terms: is a post-Golgi vesicle-mediated transport; is a vacuolar transport
Child terms with annotated genes: Golgi to lysosome transport (3)
